# medium-chain fatty-acyl-CoA catabolic process

Organism: Macaca mulatta
Source: Gene Ontology annotations
Aspect: biological process
Evidence codes: IEA electronic annotation

The chemical reactions and pathways resulting in the breakdown of medium-chain fatty-acyl-CoAs, any derivative of coenzyme A in which the sulfhydryl group is in a thioester linkage with a medium-chain fatty-acyl group. A medium-chain fatty acid has an aliphatic tail containing 6 to 12 carbons.

Genes annotated directly (2):
- ACOT7 (acyl-CoA thioesterase 7): involved in, IEA
- NUDT7 (nudix hydrolase 7): involved in, IEA

Identifier: GO:0036114
Synonyms: medium-chain fatty-acyl-CoA breakdown; medium-chain fatty-acyl-CoA catabolism; medium-chain fatty-acyl-CoA degradation
Parent terms: is a medium-chain fatty-acyl-CoA metabolic process; is a fatty-acyl-CoA catabolic process
